ARHGAP8 (Homo sapiens): relations recorded in curated interaction databases

ARHGAP8 interacts with ARHGAP1 (BIND) [PMID 12944407]; ATG9A (BioGRID) [PMID 34369648]; BNIP2 (BIND/HPRD) [PMID 12944407]; CALM1 (BioGRID) [PMID 33961781]; CALM2 (BioGRID) [PMID 33961781]; CALM3 (BioGRID) [PMID 33961781]; CALML3 (BioGRID) [PMID 33961781]; CCNF (BioGRID) [PMID 36114006]; CDC42 (BIND) [PMID 12944407]; CFTR (IntAct) [PMID 35156780]; CTTN (BIND/HPRD) [PMID 15064355]; CYGB (IntAct/BioGRID) [PMID 32296183]; DKC1 (BIND) [PMID 12944407]; FEM1A (BioGRID) [PMID 33961781]; HNRNPL (BioGRID) [PMID 28611215]; HTR3C (IntAct/BioGRID) [PMID 26186194, 28514442]; ISOC1 (IntAct/BioGRID) [PMID 28514442, 33961781]; LRRC10 (IntAct/BioGRID) [PMID 28514442]; MRPL19 (BIND) [PMID 12944407]; NOXO1 (BioGRID) [PMID 33961781]; PIN1 (IntAct) [PMID 20179103]; PRKN (BioGRID) [PMID 35256949]; PRR5-ARHGAP8 (BioGRID) [PMID 26186194, 28514442, 33961781]; RAC1 (BIND) [PMID 12944407]; RBM43 (BioGRID) [PMID 33961781].
ARHGAP8 interacts with RHOA (BIND/HPRD) [PMID 12944407]; RIGI (BioGRID) [PMID 32513696]; SH3GL1 (BIND/IntAct/BioGRID/HPRD) [PMID 15944398, 26186194, 28514442, 32296183]; SH3GL2 (IntAct/BioGRID) [PMID 26186194, 28514442]; SH3GL3 (IntAct/BioGRID) [PMID 26186194, 28514442]; ZMYND12 (IntAct/BioGRID) [PMID 32296183].
ARHGAP8 is in a complex with BNIP2 (CORUM) [PMID 12944407].